Fc receptor mediated inhibitory signaling pathway
Homo sapiens, miEAA, miRPathDB GO Biological process mature

microRNAs (2):
- hsa-miR-1252-3p
- hsa-miR-4789-3p
